Disease: progressive microcephaly with simplified gyral pattern and cerebellar hypoplasia
Species: Mus musculus
Database: Alliance of Genome Resources disease annotations
Description: A congenital nervous system abnormality characterized by severe to profound global developmental delay with inability to sit or walk independently, almost no cognitive development, poor visual fixation, and absent speech; progressive, severe microcephaly; and notable structural brain abnormalities apparent on brain imaging, including simplified gyral pattern, lissencephaly, partial or complete agenesis of the corpus callosum, enlarged ventricles, and cerebellar hypoplasia, that has material basis in heterozygous mutation in the CRNKL1 gene on chromosome 20p11.
Identifier: DOID:0070716
Synonyms: MGCH; MICROCEPHALY, PROGRESSIVE, WITH SIMPLIFIED GYRAL PATTERN AND CEREBELLAR HYPOPLASIA
Parent terms: is a autosomal dominant disease; is a congenital nervous system abnormality
Evidence codes: IEA electronic annotation

Associated genes (1):
- Crnkl1 (crooked neck pre-mRNA splicing factor 1): implicated via orthology, IEA based on CRNKL1 (Hsa)
